Organism: Mus musculus
Source: CellMarker 2.0
Tissue: Synovium
Condition: normal

Marker genes (3):
- Fap (fibroblast activation protein): experiment (PMID 31142839)
- Pdpn (podoplanin): experiment (PMID 31142839)
- Thy1 (thymus cell antigen 1, theta): experiment (PMID 31142839)

Cell type: Fibroblast, Synovium
Cell Ontology: CL:0000057
Papers: Distinct fibroblast subsets drive inflammation and damage in arthritis. Nature 2019 (PMID 31142839)
